# GO0070411 i smad binding

Organism: Mus musculus
Source: miEAA, miRWalk GO mature

microRNAs (19):
mmu-miR-27b-3p, mmu-let-7b-5p, mmu-miR-199a-3p, mmu-miR-149-5p, mmu-miR-301b-3p, mmu-miR-9-5p, mmu-miR-124-3p, mmu-miR-24-3p, mmu-miR-541-5p, mmu-miR-297a-5p, mmu-miR-18a-5p, mmu-miR-15a-5p, mmu-miR-455-3p, mmu-miR-340-5p, mmu-miR-122-5p, mmu-miR-324-3p, mmu-miR-23b-3p, mmu-miR-425-5p, mmu-miR-200a-3p
